Kinase: MAST4 (microtubule associated serine/threonine kinase family member 4)
Species: Homo sapiens
Database: KEA3, STRING library
Content: functional partners from STRING

Associated proteins (480):
A1BG-AS1 ABCC10 ABCC11 ABCC12 ABCC9 ABTB3 ACER3 ACOXL ADAMTS17 ADAR ADCK2 AFF3 AHI1 ALDH6A1 ANAPC11 ANK1 ANKRD2 ANO3 ANTXR1 AP3D1 APBA2 APEX1 APEX2 ARFGEF1 ARHGEF28
ARHGEF7 ARPP19 ASB14 ASCC3 ASPM ASTN2 ATAD5 ATP10B ATP8B2 AUTS2 B3GLCT B4GALT5 BAIAP2 BICD1 BLK BNC2 BPNT1 BSN C1GALT1 C1GALT1C1 C22orf42 C2CD5 CABIN1 CAP1 CAP2
CCDC71L CCDC88C CCNA1 CCNA2 CCNB1 CCNB2 CCNB3 CCNF CCNJL CD46 CDC14A CDC14B CDC6 CDH8 CDKN3 CDT1 CELF4 CENPW CEP162 CEP290 CETN3 CFAP251 CFD CHAF1B CHEK2
CHGB CLEC11A CLEC16A CLIP1 CLIP2 CLTB CLVS1 CLVS2 CNOT12 CNTN4 COBLL1 COL24A1 COL4A4 COL4A5 CPNE1 CRELD2 CRYBA1 CSTPP1 CTCFL CYFIP1 DBF4B DBNL DBR1 DCTN1 DCTN4
DEXI DHX35 DLG4 DLG5 DMBX1 DNAH1 DNAH17 DNAH7 DNAH8 DNAH9 DNAI2 DNAJC25 DNAJC6 DNAJC9 DPP10 DPP6 DPY19L1 DPY19L2 DPY19L3 DPY19L4 DRAM2 DRC2 DRC5 DUSP1 DUSP10
DUSP12 DUSP13B DUSP14 DUSP15 DUSP16 DUSP18 DUSP19 DUSP2 DUSP21 DUSP22 DUSP23 DUSP26 DUSP28 DUSP29 DUSP3 DUSP4 DUSP5 DUSP6 DUSP7 DUSP8 DUSP9 DVL1 DYNC1I1 DYNC1I2 DYNC2H1
E2F1 E2F2 E2F3 E2F4 E2F5 E2F6 EBNA1BP2 ECM1 EEPD1 EFCAB13 ELAVL2 ELAVL3 ELAVL4 ELFN1 ENSA EPB41 EPM2A ESPL1 ETFBKMT ETV6 EXO1 FAM171A1 FAM174B FAM184A FAM228A
FANCD2 FBXL12 FBXL20 FBXO9 FKBP10 FLACC1 FLOT2 FMO1 FOXG1 FOXO1 FOXP1 FRMPD4 FTO FXYD2 GABRG1 GAK GALNS GCSAML GEMIN5 GFRA1 GIN1 GINS1 GPD2 GPR3 GPR37L1
GRINA GSTA3 GUCY1A1 HACD1 HACD2 HACD3 HACD4 HARBI1 HDX HECTD1 HELLS HFM1 HID1 HIVEP3 HUWE1 IBTK ICMT IDUA IFT122 IGHMBP2 IGSF21 IKZF2 IL22RA1 IQGAP1 ISCU
ITM2A ITSN2 KCNA1 KCNK18 KDM4B KHDC1 KHDRBS3 KIF11 KIF23 KIF24 KIF7 KIFC3 KIRREL3 KLC3 KLF12 KLHDC9 KLHL34 LEPR LINS1 LMF2 LMO7 LNX1 LONRF3 LPP LRIG3
LRP1B LRRC36 LRRC69 LRRK1 MACROD2 MACROH2A1 MAGI2 MAGI3 MALL MAP3K15 MAP7 MARCHF11 MARCHF8 MARF1 MASTL MBD5 MCM10 MCM4 MCM5 MCM7 MCPH1 MFF MICAL1 MICAL2 MICU2
MMRN2 MON1B MON2 MPDZ MRPL33 MRPS14 MSRB3 MTMR8 MTMR9 MYBPH MYO10 MYO15A MYO1B MYO9B NASP NAT10 NCAPH2 NCKAP5 NCOA6 NDUFA10 NDUFAF2 NECAB2 NEGR1 NF1 NLN
NME5 NOA1 NRXN3 NSD1 NSD2 NSD3 NSUN2 OR5I1 ORC1 ORC2 PAAF1 PARD6B PARD6G PARS2 PBK PBX1 PCDHGA5 PCDHGB3 PDSS2 PDZRN4 PF4V1 PGBD5 PHF20L1 PHF21A PHLDA1
PIGO PIGQ PLEKHG6 PLK1 PLK2 PLK3 PLK4 PLK5 PNPLA8 POLA1 POLB POLR3E PPM1H PPP1CA PPP2CA PPP2R2A PPP2R2B PPP2R2C PPP2R2D PRMT3 PSMD9 PTEN PTGR2 PTPDC1 QRICH1
RAB22A RAD54B RAD54L RAD9A RAD9B RBM25 RBM8A RFX8 RHEBL1 RMND5B RNF145 RNF150 RNF2 RTKN2 RUFY1 RUNX3 S100A1 S100A12 SASS6 SAT1 SCAF1 SCN10A SCN2A SDCBP2 SDF2
SDF2L1 SEC62 SENP6 SF3A1 SH3RF2 SHISA6 SIL1 SIN3B SIRT6 SLC16A2 SLC17A1 SLC17A2 SLC25A3 SLC33A1 SLC33A2 SLC35B2 SLC7A1 SLCO1B1 SLCO1B3 SLCO1B7 SLCO1C1 SLIT1 SLIT3 SMG1 SMPD3
SMPX SNX27 SOX13 SPATA17 SPATA31G1 SPG11 SPG21 SPHKAP SPMIP3 SPTBN2 SPTBN5 SRP9 SSH1 SSH2 SSH3 STK38L STYX STYXL1 STYXL2 SUCLG1 SUCLG2 SULT1A2 SULT1A4 SULT1B1 SULT1C2
SULT1C4 SULT1E1 SULT4A1 SYNDIG1 SYNE1 SYT1 TAMALIN TAOK1 TBC1D21 TBP TBPL2 TCP11 TDRD9 TEKT2 TESK2 TIMM22 TMEM192 TMEM245 TMEM267 TMEM71 TMEM72 TMEM87B TMF1 TNS1 TNS2
TNS3 TNS4 TPRA1 TPTE TPTE2 TRIM8 TRPS1 TSPAN17 TTK TTYH2 UBAP1 UBAP2L UNC79 UNG UQCC5 USP15 USP16 VAT1L VWA1 WAPL WDR13 WDR64 WSB2 ZCCHC24 ZNF225
ZNF451 ZNF484 ZNF616 ZNF71 ZNF846
